PADI2 (peptidyl arginine deiminase 2)
Homo sapiens, TransmiR v3, ChIP-seq

Level 1: binding at a predicted promoter (8):
hsa-mir-10401, hsa-mir-12136, hsa-mir-3648-1, hsa-mir-6724-1, hsa-mir-6724-2, hsa-mir-6724-3, hsa-mir-8078, hsa-mir-8089

Level 2: binding at a promoter supported by high-throughput data (1):
hsa-mir-4485
